retrograde protein transport, ER to cytosol
Danio rerio, Gene Ontology annotations

The directed movement of unfolded or misfolded proteins from the endoplasmic reticulum to the cytosol through the translocon.

Identifier: GO:0030970
Synonyms: protein dislocation from ER; protein retrotranslocation, ER to cytosol; retrograde protein transport, endoplasmic reticulum to cytosol
Parent terms: is a protein transport; part of ERAD pathway
Aspect: biological process
Evidence codes: IBA biological aspect of ancestor

Genes annotated directly (3):
- afg2b (AAA ATPase AFG2B): involved in, IBA
- selenos (selenoprotein S): involved in, IBA
- vcp (valosin containing protein): involved in, IBA
